# Abnormal bronchus morphology

Organism: Homo sapiens
Source: Human Phenotype Ontology gene annotations

Any structural anomaly of the bronchi, i.e., of the airways leading from the trachea to the lungs.

Genes with this phenotype in their diseases (2):
- DDRGK1 (DDRGK domain containing 1): Spondyloepimetaphyseal dysplasia, Shohat type (ORPHA:93352, occasional)
- ARSL (arylsulfatase L): Brachytelephalangic chondrodysplasia punctata (ORPHA:79345, occasional)

Further genes annotated to more specific terms (231):
ABCA3 AGR2 ALDH18A1 ARHGEF1 ARL2BP ATM ATP11A B2M BACH2 BLM BLNK BRWD1 BTK BTNL2 C1QB CARD10 CARD11 CARMIL2 CCDC39 CCDC40 CCNO CD19 CD79A CD79B CD8A
CEACAM3 CEACAM6 CFAP221 CFAP298 CFAP300 CFAP54 CFAP74 CFTR CIROZ CLCA4 CLXN CR2 CTLA4 CXCR4 DAW1 DCLRE1C DCTN4 DIAPH1 DNAAF1 DNAAF11 DNAAF19 DNAAF2 DNAAF3 DNAAF4 DNAAF5
DNAAF6 DNAH1 DNAH11 DNAH5 DNAH7 DNAH9 DNAI1 DNAI2 DNAJB13 DNAL1 DNMT3B DOCK11 DOCK8 DPP9 DRC1 DRC2 DRC4 DSP EDNRA EHMT1 ELN EMILIN1 ERF FAM13A FBLN5
FCGR2A FGFR1 FGFR2 FLNA FLNB FLT3LG FNIP1 FOXJ1 FOXN1 GAS2L2 GCLC GMNN GNPTAB GSTM3 HFE HLA-DRB1 HMOX1 HRAS HYDIN ICOS ICOSLG IDS IFT56 IGHG2 IGHM
IGKC IGLL1 IKBKG IKZF2 IL10RB IL17RA IL21R IL2RG IL6ST IRF4 IRF8 IRF9 ITPR3 JKAMP KAT6A KCNN4 KRT14 KRT5 LAT LRBA LRRC56 LRRC8A LTBP4 MAGT1 MALT1
MCIDAS MGP MIF MPEG1 MUC5B MYH11 MYRF NBN NCKAP1L NDUFA6 NEK10 NFKB1 NFKB2 NHEJ1 NME5 NME8 ODAD1 ODAD2 ODAD3 ODAD4 OFD1 ORC4 ORC6 PAK2 PARN
PGM3 PI4KA PIK3CD PIK3R1 PLD4 POLA1 POLD1 POLD3 POLE POLR1A POR PTCRA RAC1 RAC2 RASGRP1 RFX5 RFX7 RIN2 RIPK1 RNU4-2 RNU6ATAC RPGR RSPH1 RSPH3 RSPH4A
RSPH9 RTEL1 SASH3 SCNN1A SCNN1B SCNN1G SCUBE3 SEC61A1 SERPINA1 SFTPA1 SFTPA2 SFTPC SGSM3 SLC11A1 SLC26A2 SLC26A9 SLC29A3 SLC34A2 SLC41A1 SLC6A14 SLC9A3 SLF2 SMARCA2 SOX9 SPAG1
SPEF2 SPI1 STAT1 STAT3 STK36 STK4 STN1 STX1A STX3 SYK TAFAZZIN TAP1 TAP2 TCF3 TERC TERT TET2 TGFB1 TNFRSF13B TNFRSF13C TNFRSF9 TP73 TPP2 TRAF3 TTC12
UNC119 WDR1 WFDC2 ZMYND10 ZNF341 ZNF699

Identifier: HP:0025426
Synonyms: Abnormality of the bronchi
Parent terms: is a Abnormal tracheobronchial morphology
Child terms with annotated genes: Bronchiectasis (188); Bronchomalacia (26); Recurrent bronchitis (34); Bronchodysplasia (1); Bronchial wall thickening (8); Tracheal bronchus (1)
